# NONHSAG041198

Organism: Homo sapiens
Source: miEAA, NPInter mature

microRNAs (9):
hsa-miR-424-5p hsa-miR-497-3p hsa-miR-494-3p hsa-miR-15b-5p hsa-miR-195-3p hsa-miR-503-3p hsa-miR-338-3p hsa-miR-16-1-3p hsa-miR-4735-5p
